Organism: Homo sapiens
Source: miEAA, NPInter mature

microRNAs (18):
hsa-miR-1184, hsa-miR-149-3p, hsa-miR-185-3p, hsa-miR-1972, hsa-miR-221-3p, hsa-miR-224-3p, hsa-miR-3173-3p, hsa-miR-3202, hsa-miR-339-3p, hsa-miR-4254, hsa-miR-4292, hsa-miR-4297, hsa-miR-4306, hsa-miR-4329, hsa-miR-4458, hsa-miR-765, hsa-miR-877-3p, hsa-miR-96-3p

microRNA set: NECAP2
